Organism: Danio rerio
Source: FishEnrichr library Phenotype GeneRIF Predicted zscore
Set type: genes predicted for the term from their co-expression with genes already linked to it

Genes (93):
- gapdh (glyceraldehyde-3-phosphate dehydrogenase)
- rock2a (rho-associated, coiled-coil containing protein kinase 2a)
- col18a1a (collagen type XVIII alpha 1 chain a)
- tnnt2a (troponin T type 2a (cardiac))
- myo18aa (myosin XVIIIAa)
- rtn4a (reticulon 4a)
- myhz2 (myosin, heavy polypeptide 2, fast muscle specific)
- col4a5 (collagen type IV alpha 5 chain)
- dtnba (dystrobrevin, beta a)
- myo1cb (myosin Ic, paralog b)
- yap1 (Yes1 associated transcriptional regulator)
- smad1 (SMAD family member 1)
- plod1a (procollagen-lysine, 2-oxoglutarate 5-dioxygenase 1a)
- mybpc1 (myosin binding protein C1)
- mmp14a (matrix metallopeptidase 14a (membrane-inserted))
- myo1ea (myosin IEa)
- smyhc1 (slow myosin heavy chain 1)
- ajuba (ajuba LIM protein)
- smyd1b (SET and MYND domain containing 1b)
- gata5 (GATA binding protein 5)
- nppa (natriuretic peptide A)
- itga5 (integrin subunit alpha 5)
- meis1b (Meis homeobox 1 b)
- stac3 (SH3 and cysteine rich domain 3)
- actc2 (actin, alpha, cardiac muscle 2)
- pdlim7 (PDZ and LIM domain 7)
- mybpc2b (myosin binding protein Cb)
- trpv4 (transient receptor potential cation channel, subfamily V, member 4)
- bmp10 (bone morphogenetic protein 10)
- kitlga (kit ligand a)
- ehd1b (EH domain containing 1b)
- tbx20 (T-box transcription factor 20)
- popdc2 (popeye domain cAMP effector 2)
- kcnh6a (potassium voltage-gated channel subfamily H member 6a)
- capzb (capping actin protein of muscle Z-line subunit beta)
- cavin1b (caveolae associated protein 1b)
- vclb (vinculin b)
- flncb (filamin C, gamma b (actin binding protein 280))
- ngs (notochord granular surface)
- atp1a2a (ATPase Na+/K+ transporting subunit alpha 2a)
- itgb1a (integrin subunit beta 1a)
- col1a1b (collagen, type I, alpha 1b)
- mef2ca (myocyte enhancer factor 2ca)
- nme2b.2 (NME/NM23 nucleoside diphosphate kinase 2b, tandem duplicate 2)
- mustn1b (musculoskeletal, embryonic nuclear protein 1b)
- mylpfa (myosin light chain, phosphorylatable, fast skeletal muscle a)
- tmod4 (tropomodulin 4 (muscle))
- ctnna1 (catenin alpha 1)
- ppp2r3a (protein phosphatase 2, regulatory subunit B'', alpha)
- cmlc1 (cardiac myosin light chain-1)
- creb3l2 (cAMP responsive element binding protein 3 like 2)
- lum (lumican)
- akt2 (AKT serine/threonine kinase 2)
- tgfb3 (transforming growth factor, beta 3)
- gas6 (growth arrest specific 6)
- nppb (natriuretic peptide B)
- mdka (midkine a)
- mylk3 (myosin light chain kinase 3)
- trim63a (tripartite motif containing 63a)
- msrb3 (methionine sulfoxide reductase B3)
- jam3b (junctional adhesion molecule 3b)
- amotl2a (angiomotin like 2a)
- angptl2b (angiopoietin like 2b)
- vdac2 (voltage-dependent anion channel 2)
- ltbp3 (latent transforming growth factor beta binding protein 3)
- fzd2 (frizzled class receptor 2)
- cdo1 (cysteine dioxygenase, type I)
- myo18ab (myosin XVIIIA b)
- rnf207b (ring finger protein 207b)
- lrrc39 (leucine rich repeat containing 39)
- ism1 (isthmin 1)
- mmp2 (matrix metallopeptidase 2)
- atoh8 (atonal bHLH transcription factor 8)
- ntn2 (netrin 2)
- itgav (integrin subunit alpha V)
- tnni2a.4 (troponin I type 2a (skeletal, fast), tandem duplicate 4)
- chrnd (cholinergic receptor nicotinic delta subunit)
- rapsn (receptor-associated protein of the synapse, 43kD)
- gpib (glucose-6-phosphate isomerase b)
- boc (BOC cell adhesion associated, oncogene regulated)
- hspb11 (heat shock protein, alpha-crystallin-related, b11)
- mcamb (melanoma cell adhesion molecule b)
- wls (Wnt ligand secretion mediator)
- styxl2 (serine/threonine/tyrosine interacting like 2)
- actn3a (actinin alpha 3a)
- plxnb2a.1 (plexin b2a, tandem duplicate 1)
- sparc (secreted protein, acidic, cysteine-rich (osteonectin))
- cav1 (caveolin 1)
- unc45b (unc-45 myosin chaperone B)
- pard6gb (par-6 family cell polarity regulator gamma b)
- dusp6 (dual specificity phosphatase 6)
- pgk1 (phosphoglycerate kinase 1)
- cav3 (caveolin 3)

Gene set: skeletal muscle fiber development
